# Midline brainstem cleft

Organism: Homo sapiens
Source: Human Phenotype Ontology gene annotations

A developmental defect characterized by an abnormal cleft (V-shaped indentation of the stalklike part of the brain consisting of the medulla oblongata, the midbrain, and the pons.

Genes with this phenotype in their diseases (1):
- DCC (DCC netrin 1 receptor): gaze palsy, familial horizontal, with progressive scoliosis, 2 (OMIM:617542, 3/3)

Identifier: HP:0033645
Parent terms: is a Abnormal brainstem morphology
